GO0043560 insulin receptor substrate binding
Mus musculus, miEAA, miRWalk GO mature

microRNAs (20):
- mmu-miR-541-5p
- mmu-miR-758-3p
- mmu-miR-297a-5p
- mmu-miR-133a-3p
- mmu-let-7b-5p
- mmu-miR-375-3p
- mmu-miR-425-5p
- mmu-miR-15a-5p
- mmu-miR-181a-5p
- mmu-miR-149-5p
- mmu-miR-324-3p
- mmu-mir-29a
- mmu-miR-30e-5p
- mmu-miR-1a-3p
- mmu-miR-340-5p
- mmu-miR-7b-5p
- mmu-miR-223-3p
- mmu-miR-9-5p
- mmu-miR-17-5p
- mmu-miR-34b-5p
